resistance to chemicals: decreased (geneticin)
Saccharomyces cerevisiae S288C, Saccharomyces Genome Database phenotype annotations

Parent terms: is a resistance to chemicals: decreased

Genes whose perturbation gives this phenotype (13):
- ARP4 (Arp4p): conditional, classical genetics, permissive temperature (28°C), increased sensitivity to polypeptide elongation inhibitor G418; similar results in the heterozygous  PMID:36078161
- CTK1 (cyclin-dependent serine/threonine protein kinase CTK1): repressible, classical genetics, geneticin decreases translational accuracy already compromised by a mutant defective in coding fidel PMID:17545469
- NPA3 (GTPase NPA3): reduction of function, classical genetics, absence of growth at 60 and 70 μg/ml geneticin in contrast to wt PMID:38431777; reduction of function, classical genetics, reduced growth relative to wt at 60 μg/ml geneticin, and absence of growth at 70 μg/ml PMID:38431777; reduction of function, classical genetics, reduced growth relative to wt at 70 μg/ml geneticin PMID:38431777
- PHO80 (Pho80p): null, classical genetics PMID:12077337
- PHO85 (cyclin-dependent serine/threonine-protein kinase PHO85): null, classical genetics PMID:12077337
- RPS2 (40S ribosomal protein uS5 RPS2): reduction of function, classical genetics, geneticin decreases translational accuracy already compromised by mutation PMID:17545469
- SAC1 (phosphatidylinositol-3-phosphatase SAC1): conditional, classical genetics, elevated temperature (38°C) PMID:11514624; null, classical genetics, hypersensitive PMID:11514624
- SEC17 (alpha-soluble NSF attachment protein SEC17): conditional, classical genetics, permissive temperature (30°C) PMID:15942868
- THS1 (threonine--tRNA ligase THS1): conditional, classical genetics, permissive temperature (30°C), increased sensitivity to G418, an aminoglycoside that slows ribosomal translation and increases tran PMID:37742077; reduction of function, classical genetics, increased sensitivity to G418, an aminoglycoside that slows ribosomal translation and increases tran PMID:37742077
- TRA1 (histone acetyltransferase TRA1): dominant negative, classical genetics PMID:20635087
- TRM9 (tRNA (carboxymethyluridine(34)-5-O)-methyltransferase): null, classical genetics PMID:22832247
- WHI3 (mRNA-binding protein WHI3): null, classical genetics, mutant is sensitive to translation elongation inhibitors PMID:23770701
- YAF9 (YEATS domain-containing protein YAF9): null, classical genetics, mild sensitivity PMID:20635087
